Phenotype: abnormal acid-activated cation-mediated receptor currents
Species: Mus musculus
Database: Mouse Genome Informatics, Mammalian Phenotype annotations of single-gene genotypes
Description: change in the measured amplitude, current density or duration of response to stimulation of acid-activated cation-mediated receptors
Identifier: MP:0009244
Parent terms: is a abnormal CNS synaptic transmission

Genes whose perturbation gives this phenotype (2):
- Asic1 (acid-sensing ion channel 1): Asic1<tm1Wsh>/Asic1<tm1Wsh> PMID:11988176
- Neto1 (neuropilin (NRP) and tolloid (TLL)-like 1): Neto1<tm1(KOMP)Vlcg>/Neto1<tm1(KOMP)Vlcg> PMID:21623363
